GO term: monoatomic cation transmembrane transport
Species: Mus musculus
Database: Gene Ontology annotations
Description: The process in which a monoatomic cation is transported across a membrane. Monatomic cations (also called simple cations) are positively charged ions consisting of exactly one atom.
Identifier: GO:0098655
Parent terms: is a monoatomic cation transport; is a monoatomic ion transmembrane transport
Child terms with annotated genes: cobalt ion transport (5); mercury ion transport (2); iron ion transmembrane transport (21); copper ion transmembrane transport (10); nickel cation transmembrane transport (2); sodium ion transmembrane transport (161); cadmium ion transmembrane transport (6); calcium ion transmembrane transport (210); manganese ion transmembrane transport (12); zinc ion transmembrane transport (34); potassium ion transmembrane transport (166); proton transmembrane transport (142); silver ion transmembrane transport (1); magnesium ion transmembrane transport (20)
Aspect: biological process
Further genes annotated only to more specific terms: 598
Evidence codes: IBA biological aspect of ancestor; IDA direct assay; IEA electronic annotation; IMP mutant phenotype; ISO sequence orthology; ISS sequence or structural similarity

Genes annotated directly (11):
- Grin1 (glutamate receptor, ionotropic, NMDA1 (zeta 1)): acts upstream of or within, ISO | involved in, ISO; ISS
- Grin2a (glutamate receptor, ionotropic, NMDA2A (epsilon 1)): acts upstream of or within, ISO | involved in, ISO; IEA; ISS
- Grin2b (glutamate receptor, ionotropic, NMDA2B (epsilon 2)): acts upstream of or within, ISO | involved in, ISS; ISO
- Grin2c (glutamate receptor, ionotropic, NMDA2C (epsilon 3)): acts upstream of or within, ISO | involved in, IEA; ISS; ISO
- Grin2d (glutamate receptor, ionotropic, NMDA2D (epsilon 4)): acts upstream of or within, ISO | involved in, ISO; IEA
- Grin3a (glutamate receptor ionotropic, NMDA3A): involved in, ISO; IEA
- Mcoln1 (mucolipin 1): involved in, IDA PMID:29019981
- Slc29a4 (solute carrier family 29 (nucleoside transporters), member 4): involved in, IMP (has target start location external side of plasma membrane; has target end location cytoplasmic side of plasma membrane; has input N-methyl-4-phenylpyridinium; occurs in choroid plexus) PMID:23255610
- Slc47a1 (solute carrier family 47, member 1): involved in, IDA PMID:16641166; ISO
- Trpm1 (transient receptor potential cation channel, subfamily M, member 1): involved in, IBA; ISO
- Trpm4 (transient receptor potential cation channel, subfamily M, member 4): involved in, IBA; IEA

Genes annotated directly: involved in, IEA (40):
Tmem63a, Pex5l, Catsper4, Atp13a3, Aqp1, Gria2, P2rx3, P2rx7, Calhm5, Catsper1, Best2, Calhm6, Atp13a4, Ano10, Tmem43, Mcoln2, Catsper2, Tmem150c, Tmem63c, Kcnh6, Grik1, P2rx6, Kcnj6, Tmem63b, Calhm1,
Ano1, Piezo1, Abcc8, Tmem109, P2rx2, Calhm4, Calhm2, Mcoln3, Calhm3, P2rx4, Piezo2, Tomm40, Atp13a2, Atp13a5, Slc30a9

Genes annotated directly: involved in, IBA (9):
- Cnga3 (cyclic nucleotide gated channel alpha 3)
- Cngb1 (cyclic nucleotide gated channel beta 1)
- Cnga1 (cyclic nucleotide gated channel alpha 1)
- Trpm6 (transient receptor potential cation channel, subfamily M, member 6)
- Trpm5 (transient receptor potential cation channel, subfamily M, member 5)
- Cngb3 (cyclic nucleotide gated channel beta 3)
- Cnga4 (cyclic nucleotide gated channel alpha 4)
- Cnga2 (cyclic nucleotide gated channel alpha 2)
- Trpm7 (transient receptor potential cation channel, subfamily M, member 7)

Genes annotated directly: involved in, ISO (4):
Abcc9, Grin3b, Pkd1l3, Slc22a1

Genes annotated directly: involved in, IEA; ISO (5):
- P2rx5 (purinergic receptor P2X, ligand-gated ion channel, 5)
- Romo1 (reactive oxygen species modulator 1)
- Atp1a2 (ATPase, Na+/K+ transporting, alpha 2 polypeptide)
- P2rx1 (purinergic receptor P2X, ligand-gated ion channel, 1)
- Pkd2l1 (polycystic kidney disease 2-like 1)

Complexes and other annotated entities (3):
- NMDA receptor complex, GluN1-GluN2A-GluN2B: involved in, ISS
- NMDA receptor complex, GluN1-GluN2B: involved in, ISS
- NMDA receptor complex, GluN1-GluN2C: involved in, ISS
